Organism: Homo sapiens
Source: miEAA, miRTarBase mature

microRNAs (9):
hsa-miR-539-5p, hsa-miR-129-5p, hsa-miR-30c-5p, hsa-miR-527, hsa-miR-580-3p, hsa-miR-518a-5p, hsa-miR-8055, hsa-miR-561-3p, hsa-miR-5680

microRNA set: TTC19
